# WP65 Insulin Signaling

Organism: Mus musculus
Source: miEAA, miRWalk Pathways mature

microRNAs (54):
mmu-miR-223-3p, mmu-miR-214-3p, mmu-miR-758-3p, mmu-miR-181a-5p, mmu-miR-30e-5p, mmu-miR-20a-5p, mmu-miR-133a-3p, mmu-miR-16-5p, mmu-miR-17-5p, mmu-miR-149-5p, mmu-miR-92a-3p, mmu-miR-101a-3p, mmu-miR-106b-5p, mmu-miR-340-5p, mmu-miR-7578, mmu-miR-34b-5p, mmu-miR-26a-5p, mmu-miR-301b-3p, mmu-miR-21a-5p, mmu-miR-217-5p, mmu-miR-145a-5p, mmu-miR-1a-3p, mmu-miR-483-5p, mmu-miR-15a-5p, mmu-miR-143-3p,
mmu-miR-190a-5p, mmu-miR-205-5p, mmu-miR-200c-3p, mmu-mir-100, mmu-miR-362-5p, mmu-miR-486a-5p, mmu-miR-19b-3p, mmu-miR-139-5p, mmu-miR-216a-5p, mmu-miR-425-5p, mmu-miR-297a-5p, mmu-miR-541-5p, mmu-miR-136-5p, mmu-miR-9-5p, mmu-miR-30d-5p, mmu-miR-122-5p, mmu-miR-18a-5p, mmu-miR-155-5p, mmu-miR-125b-5p, mmu-miR-126a-3p, mmu-miR-141-3p, mmu-miR-709, mmu-miR-324-3p, mmu-let-7b-5p, mmu-mir-29a,
mmu-mir-483, mmu-miR-124-3p, mmu-miR-200b-3p, mmu-miR-7b-5p
